DPT+ fibroblast cell of bladder, urinary bladder
Homo sapiens, Human Reference Atlas ASCT+B tables

Located in: lamina propria of urinary bladder
Organ: urinary bladder

Gene markers (3):
C7 DPT DCN
